# Srrt (serrate RNA effector molecule homolog (Arabidopsis))

Organism: Mus musculus
Source: TFLink, small- and large-scale evidence

Targets (1):
- Sox2 (SRY (sex determining region Y)-box 2)
